Disease: glycine encephalopathy 2
Species: Homo sapiens
Database: Rat Genome Database disease ontology annotations
Description: A glycine encephalopathy that has material basis in homozygous or compound heterozygous mutation in the AMT gene, which encodes a member of the glycine cleavage system (protein T), on chromosome 3p21.
Identifier: DOID:0061001
Synonyms: GCE2
Parent terms: is a glycine encephalopathy
Evidence codes: IAGP association of genotype and phenotype

Genes annotated directly (1):
- AMT (aminomethyltransferase): IAGP from ClinVar; IAGP from OMIM; IAGP from ClinVar PMID:16450403; 2 more
